Structure: vasculature of upper vagina
Species: Mus musculus
Database: Alliance of Genome Resources curated wild-type expression
Identifier: EMAPA:31219
Parent terms: part of upper vagina; part of developing vasculature of vagina
Aspect: anatomical structure

Genes expressed here (18):
- Axin2 (axin 2): (TS25, RNA in situ)
- Cd34 (CD34 antigen): (TS25, RNA in situ); (TS27, RNA in situ)
- Dnmt1 (DNA methyltransferase 1): (TS25, RNA in situ) PMID:21905163; (TS25, RNA in situ)
- Dnmt3a (DNA methyltransferase 3A): (TS25, RNA in situ) PMID:21905163; (TS25, RNA in situ)
- Dnmt3b (DNA methyltransferase 3B): (TS25, RNA in situ) PMID:21905163; (TS25, RNA in situ) PMID:23920106; 2 more
- Eaf2 (ELL associated factor 2): (TS25, RNA in situ) PMID:21905163; (TS25, RNA in situ)
- Ets1 (Ets proto-oncogene 1, transcription factor): (TS25, RNA in situ); (TS25, RNA in situ) PMID:21905163
- Itga6 (integrin alpha 6): (TS25, RNA in situ); (TS25, RNA in situ) PMID:21905163
- Jag1 (jagged 1): (TS25, RNA in situ) PMID:21905163; (TS25, RNA in situ)
- Kdm1a (lysine (K)-specific demethylase 1A): (TS26, RNA in situ); (TS25, RNA in situ); 1 more
- Kdr (kinase insert domain protein receptor): (TS25, RNA in situ); (TS25, RNA in situ) PMID:21905163
- Lef1 (lymphoid enhancer binding factor 1): (TS25, RNA in situ) PMID:21905163
- Mlh1 (mutL homolog 1): (TS25, RNA in situ) PMID:23920106
- Pdgfrb (platelet derived growth factor receptor, beta polypeptide): (TS25, RNA in situ) PMID:21905163; (TS25, RNA in situ)
- Pms2 (PMS1 homolog2, mismatch repair system component): (TS25, RNA in situ) PMID:23920106
- Rac1 (Rac family small GTPase 1): (TS25, RNA in situ); (TS25, RNA in situ) PMID:21905163
- Rgs5 (regulator of G-protein signaling 5): (TS25, RNA in situ); (TS25, RNA in situ) PMID:21905163
- Wnt1 (WNT family member 1): (TS25, RNA in situ)
